Organism: Homo sapiens
Source: Harmonizome dataset DisGeNET Gene-Phenotype Associations
Set type: phenotype
Association: gene-phenotype associations curated from genetic association studies
Measurement: genetic association by data aggregation from genome-wide association and other genetic association studies

Genes (25):
- ADRA1A (adrenoceptor alpha 1A)
- PTGER4 (prostaglandin E receptor 4)
- P2RX7 (purinergic receptor P2X 7)
- CXCR6 (C-X-C motif chemokine receptor 6)
- VTI1B (vesicle transport through interaction with t-SNAREs 1B)
- TRPA1 (transient receptor potential cation channel subfamily A member 1)
- PRDX6 (peroxiredoxin 6)
- ATP2B2 (ATPase plasma membrane Ca2+ transporting 2)
- PENK (proenkephalin)
- OPRM1 (opioid receptor mu 1)
- SIGMAR1 (sigma receptor chaperone 1)
- BRS3 (bombesin receptor subtype 3)
- GPR35 (G protein-coupled receptor 35)
- ADRA2B (adrenoceptor alpha 2B)
- VIP (vasoactive intestinal peptide)
- SLC1A2 (solute carrier family 1 member 2)
- COMT (catechol-O-methyltransferase)
- ATP2B3 (ATPase plasma membrane Ca2+ transporting 3)
- GPR42 (G protein-coupled receptor 42)
- TNF (tumor necrosis factor)
- ACKR3 (atypical chemokine receptor 3)
- EDNRA (endothelin receptor type A)
- TRPV1 (transient receptor potential cation channel subfamily V member 1)
- LPAR2 (lysophosphatidic acid receptor 2)
- SSTR4 (somatostatin receptor 4)

Set: Nociceptive Pain
Link: https://www.disgenet.org/browser/0/1/0/C3178766
